# COG4

Organism: Homo sapiens
Source: Enrichr library BioPlex 2017
Set type: proteins that physically interact with the named protein or belong to its complex
Resource: http://bioplex.hms.harvard.edu/

Genes (16):
SIGLECL1, CCDC40, COG6, TEKT4, NUP54, RAB30, CA14, VSIG2, VSIG1, COMMD8, CCDC59, OPRM1, SLC9D1, COG5, COG3, PSMC5
